# Renal vesicle & comma-shaped body cell, Fetal kidney

Organism: Mus musculus
Source: CellMarker 2.0
Tissue: Fetal kidney
Condition: normal

Marker genes (7):
- Dll1 (delta like canonical Notch ligand 1): experiment (PMID 30789893)
- Jag1 (jagged 1): experiment (PMID 30789893)
- Lhx1 (LIM homeobox protein 1): experiment (PMID 30789893)
- Pax2 (paired box 2): experiment (PMID 30789893)
- Pax8 (paired box 8): experiment (PMID 30789893)
- Sfrp2 (secreted frizzled-related protein 2): experiment (PMID 30789893)
- Wnt4 (WNT family member 4): experiment (PMID 30789893)

Papers: Single-cell transcriptomics reveals gene expression dynamics of human fetal kidney development. PLoS biology 2019 (PMID 30789893)
